regulation of mucus secretion
Mus musculus, Gene Ontology annotations

Any process that modulates the frequency, rate or extent of the regulated release of mucus from a cell or a tissue.

Identifier: GO:0070255
Synonyms: regulation of mucus production
Parent terms: is a regulation of body fluid levels; is a regulation of secretion; is a regulation of multicellular organismal process
Regulates: regulates mucus secretion
Child terms with annotated genes: negative regulation of mucus secretion (6); positive regulation of mucus secretion (12)
Aspect: biological process
Evidence codes: IMP mutant phenotype

Genes annotated directly (1):
- Nlrp6 (NLR family, pyrin domain containing 6): acts upstream of or within, IMP (regulates mucus secretion) PMID:24581500

Further genes annotated to more specific terms (16):
Ada, Adora1, Adora3, Alox12b, Atg5, Atg7, Cyba, Egfr, Map1lc3b, P2ry2, Prkce, Ptger1, Ptger2, Ptger3, Ptger4, Sytl2
